# mitochondrial transcription

Organism: Caenorhabditis elegans
Source: Gene Ontology annotations
Aspect: biological process
Evidence codes: IBA biological aspect of ancestor; IEA electronic annotation

The synthesis of RNA from a mitochondrial DNA template, usually by a specific mitochondrial RNA polymerase.

Genes annotated directly (2):
- atfs-1 (Stress activated transcription factor atfs-1): involved in, IEA
- rpom-1 (DNA-directed RNA polymerase): involved in, IBA

Further genes annotated to more specific terms (1):
tfbm-1

Identifier: GO:0006390
Synonyms: transcription from mitochondrial promoter
Parent terms: is a mitochondrial RNA metabolic process; is a DNA-templated transcription; part of mitochondrial gene expression
Child terms with annotated genes: transcription initiation at mitochondrial promoter (1)
